Phenotype: pronuclear number defective early emb
Species: Caenorhabditis elegans
Database: WormBase phenotype annotations
Description: There are more than two pronuclei in the inviable embryo.
Identifier: WBPhenotype:0001162
Parent terms: is a nuclear number defective early emb; is a pronucleus centrosomes defective early emb
Child terms with annotated genes: pronucleus formation failure early emb (9); excess pronucleus early emb (47)

Genes whose perturbation gives this phenotype (2):
- aspm-1 (Calponin-homology (CH) domain-containing protein): (RNAi) WBPaper00032910
- cmd-1 (Calmodulin;EF-hand domain-containing protein): (RNAi) WBPaper00032910

Further genes annotated to more specific terms (51):
cdc-25.1 cin-4 cpsf-4 csg-1 csg-2 csg-4 csg-6 csg-7 csg-8 cul-2 cyb-1 cyb-2.1 cyb-2.2 cye-1 dad-1 dhc-1 dmo-6 dyrb-1 emb-27 F33D11.10 fars-1 ify-1 ima-2 K06A5.2 klp-15
klp-16 klp-18 knl-3 lin-5 lis-1 mei-1 mei-2 mesp-1 mtr-4 ndc-80 npp-9 nud-1 nxt-1 ostd-1 puf-3 rnr-1 rpa-1 sart-3 sds-22 such-1 syf-1 T10B5.3 top-2 vrk-1 ZK688.9
zyg-11
